microRNA set: cellular response to progesterone stimulus (GO:0071393)
Species: Rattus norvegicus
Database: miEAA, GO Annotations indirect mature

microRNAs (6):
rno-miR-320-3p rno-miR-378a-3p rno-miR-1-3p rno-miR-206-3p rno-miR-133a-5p rno-miR-141-3p
